negative regulation of canonical Wnt signaling pathway involved in neural plate anterior/posterior pattern formation (GO:0060829)
Homo sapiens, miEAA, GO Annotations indirect mature

microRNAs (33):
- hsa-miR-101-3p
- hsa-miR-1206
- hsa-miR-1226-3p
- hsa-miR-1267
- hsa-miR-1277-5p
- hsa-miR-144-3p
- hsa-miR-190a-3p
- hsa-miR-2681-5p
- hsa-miR-3149
- hsa-miR-33a-3p
- hsa-miR-3668
- hsa-miR-376a-2-5p
- hsa-miR-3935
- hsa-miR-4329
- hsa-miR-4422
- hsa-miR-449b-3p
- hsa-miR-4524a-3p
- hsa-miR-4735-5p
- hsa-miR-4775
- hsa-miR-5011-5p
- hsa-miR-5585-3p
- hsa-miR-5591-3p
- hsa-miR-568
- hsa-miR-590-3p
- hsa-miR-646
- hsa-miR-6505-5p
- hsa-miR-6516-3p
- hsa-miR-653-5p
- hsa-miR-6758-3p
- hsa-miR-6807-5p
- hsa-miR-6835-3p
- hsa-miR-8068
- hsa-miR-95-5p
